E2F1 (E2F transcription factor 1) (part 5 of 8)
Homo sapiens, GTRD 20.06

Method: at least one ChIP-seq meta-cluster of the factor in the promoter, -1000 to +100 bp from the transcription start site

Bound genes, continued:
FAS FASLG FASN FASTK FASTKD1 FASTKD2 FASTKD3 FASTKD4 FASTKD5 FAT1 FAT4 FAU FAUP4 FAXC FAXDC2 FBF1 FBH1 FBL FBLIM1 FBLN1 FBLN2 FBLN5 FBLN7 FBN1 FBN1-DT
FBN2 FBN3 FBP1 FBP2 FBRS FBRSL1 FBXL12 FBXL13 FBXL14 FBXL15 FBXL16 FBXL17 FBXL18 FBXL19 FBXL19-AS1 FBXL2 FBXL20 FBXL3 FBXL4 FBXL5 FBXL6 FBXL7 FBXL8 FBXL9P FBXO10
FBXO11 FBXO15 FBXO16 FBXO17 FBXO2 FBXO21 FBXO22 FBXO24 FBXO25 FBXO27 FBXO28 FBXO3 FBXO30 FBXO31 FBXO32 FBXO33 FBXO34 FBXO34-AS1 FBXO36 FBXO38 FBXO39 FBXO4 FBXO41 FBXO42 FBXO43
FBXO44 FBXO45 FBXO46 FBXO47 FBXO48 FBXO5 FBXO6 FBXO7 FBXO8 FBXO9 FBXW10 FBXW10B FBXW11 FBXW2 FBXW4 FBXW5 FBXW7 FBXW8 FBXW9 FCER1G FCF1 FCGR1CP FCGR2A FCGRT FCHO1
FCHO2 FCHSD1 FCHSD2 FCMR FCN3 FCRL5 FCRL6 FCRLB FCSK FDFT1 FDPS FDPSP8 FDX1 FDX2 FDXACB1 FDXR FECH FEM1A FEM1B FEM1C FEN1 FENDRR FER FER1L4 FER1L5
FER1L6-AS2 FERMT1 FERMT2 FERMT3 FERRY3 FES FETUB FEV FEZ2 FEZF1 FEZF1-AS1 FEZF2 FFAR1 FFAR2 FFAR3 FFAR4 FGD1 FGD2 FGD3 FGD4 FGD5-AS1 FGD5P1 FGD6 FGF1 FGF10
FGF11 FGF12 FGF12-AS2 FGF13 FGF13-AS1 FGF14 FGF14-AS2 FGF14-IT1 FGF18 FGF19 FGF2 FGF20 FGF22 FGF3 FGF5 FGF7 FGF8 FGF9 FGFBP2 FGFBP3-AS1 FGFR1 FGFR1OP2 FGFR2 FGFR3 FGFR4
FGFRL1 FGGY FGL1 FGL2 FH FHAD1 FHAD1-AS1 FHDC1 FHIP1A FHIP1A-DT FHIP1B FHIP2A FHIP2B FHIT FHL1 FHL1P1 FHL2 FHL3 FHL5 FHOD1 FHOD3 FIBCD1 FIBIN FIBP FICD
FIG4 FIGN FIGNL1 FILIP1L FIP1L1 FIRRE FIRRM FIS1 FITM1 FITM2 FIZ1 FJX1 FKBP10 FKBP11 FKBP14 FKBP15 FKBP1A FKBP1B FKBP2 FKBP3 FKBP4 FKBP5 FKBP7 FKBP8 FKBP9
FKBP9P1 FKBPL FKRP FKTN FKTN-AS1 FLACC1 FLAD1 FLCN FLG-AS1 FLI1 FLII FLJ13224 FLJ30679 FLJ33534 FLJ36000 FLJ38576 FLNA FLNB FLNB-AS1 FLNC FLNC-AS1 FLOT1 FLOT2 FLRT2 FLRT3
FLT1 FLT3 FLT3LG FLT4 FLVCR1 FLVCR1-DT FLVCR2 FLYWCH1 FLYWCH1-AS1 FLYWCH2 FMC1 FMC1-LUC7L2 FMN1 FMN2 FMNL1 FMNL2 FMNL3 FMO1 FMO3 FMO4 FMO5 FMO6P FMO9P FMOD FMR1
FMR1-AS1 FN1 FN3K FN3KRP FNBP1 FNBP1L FNBP4 FNDC1 FNDC1-AS1 FNDC10 FNDC11 FNDC3A FNDC3B FNDC4 FNDC5 FNIP1 FNIP2 FNTA FNTB FO393419.2 FO704657.1 FOCAD FOCAD-AS1 FOLH1 FOS
FOSB FOSL1 FOSL2 FOSL2-AS1 FOXA1 FOXA2 FOXA3 FOXB2 FOXC1 FOXC2 FOXD1 FOXD2 FOXD2-AS1 FOXD3 FOXD3-AS1 FOXF1 FOXF2 FOXG1 FOXI2 FOXI3 FOXJ1 FOXJ2 FOXJ3 FOXK1 FOXK2
FOXL1 FOXL2 FOXL2NB FOXM1 FOXN2 FOXN3 FOXN3-AS1 FOXN4 FOXO1 FOXO3 FOXO4 FOXP1 FOXP2 FOXP4 FOXP4-AS1 FOXQ1 FOXRED1 FOXRED2 FOXS1 FP325332.1 FPGS FPGT FPGT-TNNI3K FPR1 FRA10AC1
FRAS1 FRAT1 FRAT2 FREM1 FREM2 FREM3 FRG1 FRG1-DT FRG1BP FRG1CP FRG1FP FRG1HP FRG1JP FRMD3 FRMD3-AS1 FRMD4A FRMD4B FRMD5 FRMD6 FRMD6-AS1 FRMD8 FRMD8P1 FRMPD1 FRMPD2 FRRS1
FRS2 FRS3 FRYL FRZB FSAF1 FSCN1 FSCN2 FSCN3 FSD1 FSD1L FSIP1 FSIP2 FST FSTL1 FSTL3 FSTL4 FSTL5 FTCD FTCD-AS1 FTCDNL1 FTH1 FTL FTO FTSJ1 FTSJ3
FTX FUBP1 FUBP3 FUCA1 FUCA2 FUNDC1 FUNDC2 FUOM FURIN FUS FUT2 FUT3 FUT4 FUT8 FUT9 FUZ FXN FXR1 FXR2 FXYD2 FXYD3 FXYD4 FXYD5 FXYD6 FXYD6-AS1
FXYD6-FXYD2 FXYD7 FYB2 FYCO1 FYN FYRD1 FYTTD1 FZD1 FZD10 FZD10-AS1 FZD2 FZD3 FZD4 FZD4-DT FZD5 FZD6 FZD7 FZD8 FZD9 FZR1 G0S2 G2E3 G2E3-AS1 G3BP1 G3BP2
G6PC1 G6PC3 G6PD GAA GAB1 GAB2 GAB3 GABARAP GABARAPL1 GABARAPL2 GABBR1 GABBR2 GABPA GABPB1 GABPB2 GABRA1 GABRA2 GABRA3 GABRA4 GABRA5 GABRB1 GABRB2 GABRB3 GABRD GABRE
GABRG3 GABRP GABRQ GABRR2 GACAT3 GAD1 GAD2 GADD45A GADD45B GADD45G GADD45GIP1 GADL1 GAK GAL GAL3ST1 GAL3ST4 GALC GALE GALK1 GALK2 GALM GALNS GALNT1 GALNT10 GALNT11
GALNT12 GALNT13 GALNT14 GALNT15 GALNT16 GALNT17 GALNT18 GALNT18-AS1 GALNT2 GALNT3 GALNT4 GALNT6 GALNT7 GALNT7-DT GALNT8 GALNT9 GALNTL6 GALT GAMT GAN GANAB GANC GAP43 GAPDH GAPDHP16
GAPDHS GAPT GAPVD1 GAR1 GAR1-DT GAREM1 GAREM2 GARIN1A GARIN5A GARNL3 GARRE1 GARS1 GART GAS1 GAS1RR GAS2 GAS2L1 GAS2L2 GAS2L3 GAS5 GAS6 GAS6-DT GAS7 GAS8-AS1 GASK1A
GASK1B GASK1B-AS1 GATA1 GATA2 GATA3 GATA3-AS1 GATA4 GATA6 GATA6-AS1 GATAD1 GATAD2A GATAD2B GATB GATC GATD1 GATD1-DT GATD3 GATM GBA1 GBA1LP GBA2 GBE1 GBF1 GBP1 GBP2
GBP3 GBX1 GBX2 GBX2-AS1 GCA GCAT GCATP1 GCAWKR GCC1 GCC2 GCC2-AS1 GCDH GCFC2 GCH1 GCHFR GCK GCLC GCLM GCN1 GCNT1 GCNT2 GCNT2P1 GCNT3 GCOM1 GCSH
GCSHP6 GDA GDAP1 GDAP2 GDE1 GDF1 GDF11 GDF15 GDF3 GDF5 GDF6 GDF9 GDI1 GDI2 GDNF GDPD1 GDPD2 GDPD3 GDPD4 GDPD5 GDPGP1 GEM GEMIN2 GEMIN4 GEMIN5
GEMIN6 GEMIN7 GEMIN8 GEN1 GET1 GET3 GET4 GFAP GFER GFI1 GFI1B GFM1 GFM2 GFOD1 GFOD2 GFOD3P GFPT1 GFPT2 GFRA1 GFRA2 GFUS GFY GGA1 GGA2 GGA3
GGACT GGCT GGCTP1 GGCX GGH GGN GGNBP2 GGPS1 GGT1 GGT7 GGTA1 GGTLC1 GH1 GH2 GHDC GHET1 GHITM GHR GHRH GHRHR GHRL GHRLOS GHSR GID4 GID8
GIGYF1 GIGYF2 GIHCG GIMAP8 GIN1 GINM1 GINS1 GINS2 GINS3 GINS4 GIPC1 GIPC2 GIPC3 GIPR GIRGL GIT1 GIT2 GJA1 GJA3 GJB2 GJB3 GJB5 GJB6 GJC1 GJC3
GJD4-AS1 GK GK5 GKAP1 GLA GLB1 GLB1L GLB1L2 GLB1L3 GLCCI1 GLCE GLDC GLDN GLE1 GLG1 GLI1 GLI2 GLI3 GLI4 GLIDR GLIPR1 GLIPR1L1 GLIPR1L2 GLIPR2 GLIS1
GLIS2 GLIS3 GLMN GLMP GLO1 GLOD4 GLOD5 GLP2R GLRA1 GLRA3 GLRB GLRX GLRX2 GLRX3 GLRX5 GLS GLS2 GLT1D1 GLT8D1 GLT8D2 GLTC1 GLTP GLUD1 GLUD1P2 GLUD1P3
GLUD2 GLUL GLYATL1 GLYATL1-AS1 GLYATL1P2 GLYCAM1 GLYCTK GLYR1 GM2A GMCL1 GMDS GMDS-DT GMEB1 GMEB2 GMFB GMFG GMIP GML GMNC GMNN GMPPA GMPPB GMPR GMPR2 GMPS
GNA11 GNA12 GNA13 GNA14 GNA14-AS1 GNA15 GNA15-DT GNAI1 GNAI2 GNAI3 GNAL GNAO1 GNAO1-DT GNAQ GNAS GNAS-AS1 GNAT1 GNAT2 GNAZ GNB1 GNB1-DT GNB1L GNB2 GNB4 GNB5
GNE GNG10 GNG11 GNG12 GNG12-AS1 GNG13 GNG2 GNG3 GNG4 GNG5 GNG5B GNG7 GNGT1 GNGT2 GNL1 GNL2 GNL3 GNL3L GNMT GNPAT GNPDA1 GNPDA2 GNPNAT1 GNPTAB GNPTG
GNRHR2 GNS GOLGA1 GOLGA2 GOLGA3 GOLGA4 GOLGA4-AS1 GOLGA5 GOLGA6L2 GOLGA6L7 GOLGA7 GOLGA7B GOLGA7B-DT GOLGA8A GOLGA8B GOLGB1 GOLIM4 GOLM1 GOLM2 GOLPH3 GOLPH3L GOLT1A GOLT1B GON4L GON7
GOPC GORAB GORAB-AS1 GORASP1 GORASP2 GOSR1 GOSR2 GOT1 GOT1-DT GOT2 GP5 GP6 GPA33 GPAA1 GPALPP1 GPAM GPANK1 GPAT3 GPAT4 GPATCH11 GPATCH2 GPATCH2L GPATCH3 GPATCH4 GPATCH8
GPBP1 GPBP1L1 GPC1 GPC1-AS1 GPC2 GPC3 GPC4 GPC5 GPC6 GPCPD1 GPD1 GPD1L GPD2 GPER1 GPHA2 GPHN GPHRA GPHRB GPI GPIHBP1 GPKOW GPLD1 GPM6A GPM6B GPN1
GPN2 GPN3 GPNMB GPR107 GPR108 GPR12 GPR132 GPR135 GPR137 GPR137B GPR137C GPR139 GPR143 GPR146 GPR148 GPR149 GPR153 GPR155 GPR156 GPR157 GPR158 GPR158-AS1 GPR15LG GPR160 GPR161
GPR162 GPR17 GPR173 GPR176 GPR176-DT GPR180 GPR19 GPR199P GPR20 GPR21 GPR27 GPR3 GPR35 GPR37 GPR39 GPR55 GPR6 GPR63 GPR68 GPR75 GPR75-ASB3 GPR78 GPR85 GPR87 GPR89P
GPRACR GPRASP1 GPRASP2 GPRASP3 GPRC5A GPRC5B GPRC5C GPRC5D-AS1 GPRIN1 GPRIN2 GPS1 GPS2 GPS2P1 GPS2P2 GPSM1 GPSM2 GPSM3 GPT GPT2 GPX1 GPX2 GPX3 GPX4 GPX7 GPX8
GRAMD1A GRAMD1B GRAMD1C GRAMD2A GRAMD2B GRAMD4 GRAP2 GRB10 GRB14 GRB2 GRB7 GREB1 GREB1L GREB1L-DT GREM1 GREM1-AS1 GREM2 GREP1 GRHL1 GRHL2 GRHL2-DT GRHL3 GRHPR GRIA2 GRIA3
GRIA4 GRID1-AS2 GRID2 GRID2IP GRIFIN GRIK1 GRIK1-AS3 GRIK2 GRIK3 GRIK4 GRIK5 GRIN1 GRIN2A GRIN2B GRIN2C GRIN3A GRIN3B GRINA GRIP1 GRIPAP1 GRK1 GRK2 GRK3 GRK3-AS1 GRK4
GRK5 GRK5-AS1 GRK6 GRM1 GRM2 GRM3 GRM4 GRM7 GRM7-AS3 GRM8 GRN GRPEL1 GRPEL2 GRPR GRSF1 GRTP1 GRTP1-AS1 GRWD1 GS1-204I12.4 GS1-24F4.2 GSAP GSC GSDMA GSDMC GSDMD
GSDME GSE1 GSEC GSG1 GSG1L GSK3A GSK3B GSK3B-DT GSKIP GSN GSN-AS1 GSPT1 GSR GSS GSTA4 GSTCD GSTK1 GSTM1 GSTM2 GSTM3 GSTM4 GSTO1 GSTO2 GSTP1 GSTZ1
GSX1 GSX2 GTF2A1 GTF2A1-AS1 GTF2A1L GTF2A2 GTF2B GTF2E1 GTF2E2 GTF2F1 GTF2F2 GTF2H1 GTF2H2C GTF2H3 GTF2H4 GTF2H5 GTF2I GTF2IP1 GTF2IP12 GTF2IP4 GTF2IRD1 GTF2IRD1P1 GTF2IRD2 GTF2IRD2B GTF3A
GTF3C1 GTF3C2 GTF3C2-AS2 GTF3C3 GTF3C4 GTF3C5 GTF3C6 GTPBP1 GTPBP2 GTPBP3 GTPBP4 GTPBP6 GTPBP8 GTSE1 GTSE1-DT GTSF1 GUCD1 GUCY1A1 GUCY1A2 GUCY1B1 GUCY1B2 GUF1 GUK1 GULP1 GUSB
GUSBP1 GUSBP11 GUSBP12 GUSBP2 GUSBP5 GVQW3 GXYLT1 GXYLT2 GYG1 GYG2 GYPC GYS1 GZF1 GZMH GZMK GZMM H1-0 H1-1 H1-10 H1-2 H1-3 H1-4 H1-5 H1-6 H1-9P
H2AC10P H2AC11 H2AC12 H2AC13 H2AC14 H2AC15 H2AC16 H2AC17 H2AC20 H2AC21 H2AC25 H2AC2P H2AC4 H2AC6 H2AC7 H2AC8 H2AC9P H2AJ H2AX H2AZ1 H2AZ2 H2AZ2-DT H2BC10 H2BC11 H2BC12
H2BC13 H2BC14 H2BC15 H2BC16P H2BC17 H2BC18 H2BC21 H2BC26 H2BC27P H2BC2P H2BC3 H2BC4 H2BC5 H2BC6 H2BC7 H2BC8 H2BC9 H2BP1 H3-3A H3-3B H3-4 H3C1 H3C10 H3C11 H3C12
H3C13 H3C4 H3C5P H3C6 H3C7 H3C8 H3C9P H3P20 H3P21 H3P4 H3P41 H3P42 H3P7 H4C1 H4C11 H4C12 H4C13 H4C16 H4C2 H4C3 H4C4 H4C5 H4C6 H4C7 H4C8
H6PD HABP2 HABP4 HACD1 HACD2 HACD3 HACD4 HACE1 HACL1 HACL2 HADH HADHA HADHB HAGH HAGHL HAGLR HAMP HAND2 HAND2-AS1 HAP1 HAPLN1 HAPLN3 HAPLN4 HAPSTR1 HAPSTR2
HAR1B HARBI1 HARS1 HARS2 HAS1 HAS2 HAS2-AS1 HAS3 HASPIN HAT1 HAUS1 HAUS2 HAUS3 HAUS4 HAUS5 HAUS5-DT HAUS6 HAUS7 HAUS8 HAVCR2 HAX1 HBA1 HBE1 HBEGF HBG2
HBM HBP1 HBQ1 HBS1L HCAR1 HCCS HCCS-DT HCFC1 HCFC1-AS1 HCFC1R1 HCFC2 HCG15 HCG18 HCG20 HCG25 HCG27 HCG9 HCK HCLS1 HCN1 HCN2 HCN3 HCP5 HCRTR1 HCST
HDAC1 HDAC10 HDAC11 HDAC11-AS1 HDAC2 HDAC3 HDAC4 HDAC4-AS1 HDAC5 HDAC6 HDAC7 HDAC8 HDAC9 HDC HDDC2 HDDC3 HDGF HDGFL1 HDGFL2 HDGFL3 HDHD2 HDHD3 HDHD5 HDHD5-AS1 HDIP1
HDLBP HDX HEATR1 HEATR3 HEATR4 HEATR5A HEATR5A-DT HEATR5B HEATR6 HEBP1 HEBP2 HECA HECTD1 HECTD2 HECTD3 HECTD4 HECW1 HECW2 HECW2-AS1 HEG1 HEIH HELB HELLS HELQ HELT
HELZ HELZ2 HEMGN HEMK1 HEMK2 HENMT1 HEPACAM2 HEPH HERC1 HERC2 HERC2P2 HERC2P3 HERC2P5 HERC3 HERC4 HERC5 HERC6 HERPUD1 HERPUD2 HERPUD2-AS1 HES1 HES2 HES4 HES6 HES7
HESX1 HEXA HEXA-AS1 HEXB HEXD HEXIM1 HEXIM2 HEXIM2-AS2 HEY1 HEY2 HEY2-AS1 HEYL HFE HGD HGFAC HGH1 HGS HGSNAT HHAT HHATL HHATL-AS1 HHEX HHIP HHIP-AS1 HHIPL2
HIBADH HIBCH HIC1 HIC2 HID1 HIF1A HIF1A-AS3 HIF1AN HIF3A HIGD1A HIGD2A HIGD2B HIKESHI HIKESHIP3 HILPDA HILPDA-AS1 HINFP HINT1 HINT2 HINT3 HIP1 HIP1R HIPK1 HIPK1-AS1 HIPK2
HIPK3 HIRA HIRIP3 HIST1H3B HIST1H3C HIST2H2AA3 HIST2H2BB HIVEP1 HIVEP2 HIVEP3 HJURP HJV HK1 HK2 HK2-DT HKDC1 HLA-A HLA-B HLA-C HLA-DMA HLA-DMB HLA-DOA HLA-DOB HLA-DPA1 HLA-DPB1
HLA-DPB2 HLA-DQA1 HLA-DQB1-AS1 HLA-DRA HLA-DRB1 HLA-DRB6 HLA-E HLA-F HLA-F-AS1 HLA-H HLA-K HLA-L HLA-V HLCS HLCS-AS1 HLF HLTF HLTF-AS1 HLX HLX-AS1 HM13 HM13-AS1 HM13-IT1 HMBOX1 HMBS
HMCES HMCN1 HMCN2 HMG20A HMG20B HMGA1 HMGA2 HMGA2-AS1 HMGB1 HMGB1P36 HMGB1P5 HMGB1P50 HMGB2 HMGB3 HMGB3P22 HMGB3P29 HMGCL HMGCLL1 HMGCR HMGCS1 HMGN1 HMGN1P15 HMGN1P9 HMGN2 HMGN3
HMGN3-AS1 HMGN4 HMGN5 HMGXB3 HMGXB4 HMMR HMOX1 HMOX2 HMSD HMX1 HMX2 HMX3 HNF1A HNF1B HNF4A-AS1 HNF4G HNRNPA0 HNRNPA1 HNRNPA2B1 HNRNPA3 HNRNPAB HNRNPC HNRNPD HNRNPDL HNRNPF
HNRNPH1 HNRNPH2 HNRNPH3 HNRNPH3P1 HNRNPK HNRNPL HNRNPLL HNRNPLP1 HNRNPM HNRNPR HNRNPU HNRNPUL1 HNRNPUL2 HNRNPUL2-BSCL2 HOATZ HOGA1 HOMER1 HOMER2 HOMER3 HOMEZ HOOK1 HOOK2 HOOK3 HOPX HORMAD2
HORMAD2-AS1 HOTAIR HOTAIRM1 HOXA-AS3 HOXA1 HOXA10 HOXA10-HOXA9 HOXA11 HOXA11-AS HOXA13 HOXA2 HOXA3 HOXA4 HOXA5 HOXA6 HOXA7 HOXA9 HOXB-AS1 HOXB-AS4 HOXB13 HOXB2 HOXB3 HOXB5 HOXB6 HOXB9
HOXC-AS1 HOXC10 HOXC12 HOXC13 HOXC13-AS HOXC4 HOXC5 HOXC6 HOXC8 HOXC9 HOXD1 HOXD10 HOXD11 HOXD13 HOXD3 HOXD8 HOXD9 HP1BP3 HPCA HPCAL1 HPCAL4 HPDL HPF1 HPGD HPN
HPRT1 HPS1 HPS3 HPS4 HPS5 HPS6 HPSE HPX HR HRAS HRCT1 HRH1 HRH2 HRH3 HRK HRNR HROB HS1BP3 HS2ST1 HS3ST1 HS3ST2 HS3ST3A1 HS3ST3B1 HS3ST5 HS6ST1
HS6ST3 hsa-mir-423 HSBP1 HSBP1L1 HSCB HSD11B1 HSD11B1-AS1 HSD11B1L HSD11B2 HSD17B1 HSD17B1-AS1 HSD17B10 HSD17B11 HSD17B12 HSD17B14 HSD17B2 HSD17B4 HSD17B6 HSD17B7 HSD17B7P2 HSD17B8 HSD3B7 HSD52 HSDL1 HSDL2
HSF1 HSF2 HSF2BP HSF4 HSH2D HSP90AA1 HSP90AB1 HSP90B1 HSPA12A HSPA12A-AS1 HSPA13 HSPA14 HSPA1A HSPA1B HSPA1L HSPA2 HSPA2-AS1 HSPA4 HSPA4L HSPA5 HSPA5-DT HSPA6 HSPA7 HSPA8 HSPA9
HSPB1 HSPB6 HSPB7 HSPB8 HSPB9 HSPBAP1 HSPBP1 HSPD1 HSPE1 HSPE1-MOB4 HSPG2 HSPH1 HTATIP2 HTATSF1 HTD2 HTR1A HTR1B HTR1E HTR2A HTR3A HTR5A HTR6 HTR7 HTR7P1 HTRA1
HTRA2 HTT HTT-AS HUNK HUS1 HUWE1 HVCN1 HYAL2 HYAL3 HYAL4 HYCC1 HYCC2 HYDIN HYI HYI-AS1 HYKK HYLS1 HYMAI HYOU1 HYPK IAH1 IARS1 IARS2 IBA57 IBA57-DT
IBTK ICA1 ICA1L ICAM1 ICAM3 ICAM4-AS1 ICAM5 ICE1 ICE2 ICMT ICMT-DT ID1 ID2 ID2-AS1 ID3 ID4 IDE IDH1 IDH1-AS1 IDH2 IDH3A IDH3B IDH3G IDI1 IDI2-AS1
IDNK IDO1 IDS IDUA IER2 IER3 IER3IP1 IER5 IER5L IFFO1 IFFO2 IFI16 IFI27L1 IFI27L2 IFI30 IFI35 IFI44 IFI6 IFIH1 IFIT5 IFITM1 IFITM10 IFITM2 IFITM3 IFNAR1
IFNAR2 IFNB1 IFNGR1 IFNGR2 IFNL1 IFNLR1 IFRD1 IFRD2 IFT122 IFT140 IFT172 IFT20 IFT22 IFT25 IFT27 IFT38 IFT43 IFT46 IFT52 IFT54 IFT56 IFT57 IFT70A IFT70B IFT74
IFT74-AS1 IFT80 IFT81 IFT88 IFTAP IGBP1 IGBP1C IGDCC3 IGDCC4 IGF1 IGF1R IGF2 IGF2-AS IGF2BP1 IGF2BP2 IGF2BP2-AS1 IGF2BP3 IGF2R IGFALS IGFBP1 IGFBP2 IGFBP3 IGFBP4 IGFBP5 IGFBP6
IGFBP7 IGFBP7-AS1 IGFBPL1 IGFL2 IGFL2-AS1 IGFL4 IGFLR1 IGFN1 IGHD1-1 IGHD1-7 IGHD3-10 IGHD3-3 IGHD3-9 IGHD6-6 IGHE IGHEP1 IGHMBP2 IGHV1-24 IGHV1-3 IGHV1OR21-1 IGHV3-23 IGHV7-27 IGHV7-34-1 IGHV7-4-1 IGHVII-22-1
IGHVII-51-2 IGHVII-60-1 IGHVIII-25-1 IGKC IGKV3D-20 IGKV6D-41 IGLC1 IGLC4 IGLV1-36 IGLV1-40 IGLV1-47 IGLV1-51 IGLV2-33 IGLV2-8 IGLV3-21 IGLV3-22 IGLV3-25 IGLV5-45 IGLV6-57 IGLV9-49 IGLVV-66 IGLVVII-41-1 IGSF1 IGSF10 IGSF11
IGSF22 IGSF3 IGSF6 IGSF8 IGSF9 IGSF9B IHH IK IKBIP IKBKB IKBKB-DT IKBKE IKBKG IKZF1 IKZF2 IKZF3 IKZF4 IKZF5 IL10 IL10RA IL10RB IL11 IL11RA IL12A IL12A-AS1
IL12B IL12RB1 IL13RA1 IL15 IL15RA IL16 IL17C IL17D IL17RA IL17RB IL17RC IL17RD IL17RE IL17REL IL18 IL18BP IL18R1 IL1A IL1B IL1R1 IL1RAP IL1RAPL2 IL1RN IL20 IL20RA
IL20RB IL21R IL22RA1 IL23A IL24 IL2RB IL31RA IL32 IL33 IL34 IL36RN IL4I1 IL4R IL5 IL5RA IL6 IL6R IL6R-AS1 IL6ST IL6ST-DT IL7 IL7R IL9R ILDR1 ILDR2
ILF2 ILF3 ILF3-DT ILK ILKAP ILRUN ILRUN-AS1 IMMP1L IMMP2L IMMT IMP3 IMP4 IMPA1 IMPA2 IMPACT IMPDH1 IMPDH2 IMPG1 INAFM1 INAFM2 INAVA INCA1 INCENP INF2 ING1
ING2 ING2-DT ING3 ING4 ING5 INGX INHA INHBA INHBB INIP INKA1 INKA2 INKA2-AS1 INO80 INO80B INO80B-WBP1 INO80C INO80D INO80E INPP1 INPP4A INPP4B INPP5A INPP5B INPP5E
INPP5F INPP5J INPP5K INPPL1 INSIG1 INSIG1-DT INSIG2 INSL6 INSM2 INSR INSRR INSYN1 INSYN2A INSYN2B INTS1 INTS10 INTS11 INTS12 INTS13 INTS14 INTS15 INTS2 INTS3 INTS4 INTS4P1
INTS5 INTS6 INTS6-AS1 INTS6L INTS6L-AS1 INTS6P1 INTS7 INTS8 INTS9 INTU INVS IP6K1 IP6K2 IPCEF1 IPMK IPO11 IPO13 IPO4 IPO5 IPO7 IPO8 IPO8P1 IPO9 IPO9-AS1 IPPK
IQANK1 IQCA1-AS1 IQCB1 IQCC IQCE IQCH IQCH-AS1 IQCK IQCN IQGAP1 IQGAP2 IQGAP2-AS1 IQGAP3 IQSEC1 IQSEC2 IQSEC3 IQSEC3P2 IQUB IRAG1-AS1 IRAG2 IRAK1 IRAK1BP1 IRAK2 IRAK3 IRAK4
IREB2 IRF1 IRF2 IRF2-DT IRF2BP1 IRF2BP2 IRF2BPL IRF3 IRF4 IRF5 IRF6 IRF7 IRF8 IRF9 IRGQ IRS1 IRS2 IRS4 IRX2 IRX3 IRX4 IRX5 ISCA1 ISCA2 ISCU
ISG15 ISG20 ISG20L2 ISL1 ISL1-DT ISL2 ISLR2 ISM1 ISM2 ISOC1 ISOC2 IST1 ISX ISY1 ISY1-RAB43 ISYNA1 ITCH ITFG1 ITFG2 ITFG2-AS1 ITGA1 ITGA11 ITGA2 ITGA2B ITGA3
ITGA4 ITGA5 ITGA6 ITGA7 ITGA8 ITGA9 ITGA9-AS1 ITGAE ITGAL ITGAM ITGAV ITGAX ITGB1 ITGB1-DT ITGB1BP1 ITGB2 ITGB2-AS1 ITGB3 ITGB3BP ITGB4 ITGB5 ITGB7 ITGB8 ITGB8-AS1 ITIH1
ITIH4 ITIH4-AS1 ITIH5 ITK ITLN2 ITM2A ITM2B ITM2C ITPA ITPK1 ITPK1-AS1 ITPKA ITPKB ITPKC ITPR1 ITPR1-DT ITPR2 ITPR3 ITPRID2 ITPRIP ITPRIPL1 ITPRIPL2 ITSN1 ITSN2 IVD
IVNS1ABP IWS1 IYD IZUMO1 IZUMO2 IZUMO4 JADE1 JADE2 JADE3 JAG1 JAG2 JAGN1 JAK1 JAK2 JAK3 JAKMIP1 JAKMIP1-DT JAKMIP2 JAM2 JAM3 JAML JARID2 JARID2-AS1 JAZF1 JCAD
JDP2 JKAMP JMJD1C JMJD1C-AS1 JMJD4 JMJD6 JMJD7 JMJD7-PLA2G4B JMJD8 JMY JOSD1 JOSD2 JPH1 JPH2 JPH3 JPH4 JPT1 JPT2 JPX JRK JRKL JSRP1 JTB JTB-DT JUN
JUNB JUND JUP KALRN KANK1 KANK2 KANK3 KANK4 KANSL1 KANSL1-AS1 KANSL1L KANSL2 KANSL3 KANTR KARS1 KASH5 KAT14 KAT2A KAT2B KAT5 KAT6A KAT6B KAT7 KAT7P1 KAT8
KATNA1 KATNAL1 KATNAL2 KATNB1 KATNBL1 KATNIP KAZALD1 KAZALD1-DT KAZN KAZN-AS1 KBTBD11 KBTBD11-AS1 KBTBD11-OT1 KBTBD12 KBTBD2 KBTBD3 KBTBD4 KBTBD6 KBTBD6-DT KBTBD7 KBTBD8 KCMF1 KCNA1 KCNA10 KCNA2
KCNA4 KCNA5 KCNAB1 KCNAB1-AS1 KCNAB1-AS2 KCNAB2 KCNAB3 KCNB1 KCNB2 KCNC1 KCNC2 KCNC3 KCNC4 KCNC4-DT KCND2 KCND3 KCND3-IT1 KCNE4 KCNF1 KCNG1 KCNG3 KCNG4 KCNH1 KCNH2 KCNH3
KCNH4 KCNH5 KCNH6 KCNH7 KCNIP1 KCNIP2 KCNIP2-AS1 KCNIP3 KCNIP4 KCNJ10 KCNJ11 KCNJ15 KCNJ16 KCNJ2 KCNJ2-AS1 KCNJ3 KCNJ4 KCNJ5 KCNJ5-AS1 KCNJ6 KCNJ8 KCNK1 KCNK10 KCNK12 KCNK13
KCNK15 KCNK2 KCNK3 KCNK4 KCNK4-CATSPERZ KCNK5 KCNK6 KCNK7 KCNK9 KCNMA1 KCNMA1-AS1 KCNMB2 KCNMB4 KCNN2 KCNN3 KCNN4 KCNQ1 KCNQ1OT1 KCNQ2 KCNQ3 KCNQ4 KCNQ5 KCNS1 KCNS2 KCNS3
KCNT1 KCNT2 KCNV1 KCP KCTD1 KCTD10 KCTD11 KCTD12 KCTD13 KCTD14 KCTD15 KCTD16 KCTD17 KCTD18 KCTD19 KCTD2 KCTD20 KCTD21 KCTD21-AS1 KCTD3 KCTD5 KCTD6 KCTD7 KCTD8 KCTD9
KDELR1 KDELR2 KDELR3 KDF1 KDM1A KDM1B KDM2A KDM2B KDM3A KDM3B KDM4A KDM4B KDM4C KDM4D KDM5A KDM5B KDM5C KDM5D KDM6A KDM6B KDM7A KDM7A-DT KDM8 KDR KDSR
KDSR-DT KEAP1 KEL KF459542.1 KGD4 KHDC1 KHDC1-AS1 KHDC3L KHDC4 KHDRBS1 KHDRBS2 KHDRBS3 KHK KHNYN KHSRP KIAA0040 KIAA0232 KIAA0319 KIAA0319L KIAA0408 KIAA0513 KIAA0586 KIAA0753 KIAA0825 KIAA0930
KIAA1143 KIAA1191 KIAA1191P2 KIAA1217 KIAA1328 KIAA1549 KIAA1549L KIAA1586 KIAA1614 KIAA1671 KIAA1755 KIAA1958 KIAA2012-AS1 KIAA2013 KICS2 KIDINS220 KIF11 KIF12 KIF13A KIF13B KIF14 KIF15 KIF16B KIF17 KIF18A
KIF18B KIF19 KIF1A KIF1B KIF1C KIF20A KIF20B KIF21A KIF21B KIF22 KIF23 KIF23-AS1 KIF25 KIF26A KIF26B KIF27 KIF2A KIF2C KIF3A KIF3B KIF3C KIF4A KIF5A KIF5B KIF5C
KIF6 KIF7 KIF9 KIFAP3 KIFBP KIFC1 KIFC2 KIFC3 KILH KIN KIR3DL2 KIRREL1 KIRREL2 KIRREL3 KIRREL3-AS3 KISS1 KISS1R KIT KITLG KIZ KL KLC1 KLC2 KLC3 KLC4
KLF1 KLF10 KLF11 KLF13 KLF14 KLF15 KLF16 KLF2 KLF2-DT KLF3 KLF4 KLF5 KLF6 KLF7 KLHDC1 KLHDC10 KLHDC2 KLHDC3 KLHDC4 KLHDC8A KLHDC8B KLHDC9 KLHL10 KLHL11 KLHL12
KLHL13 KLHL14 KLHL17 KLHL18 KLHL2 KLHL20 KLHL21 KLHL22 KLHL24 KLHL25 KLHL26 KLHL27 KLHL28 KLHL29 KLHL3 KLHL32 KLHL35 KLHL36 KLHL4 KLHL40 KLHL42 KLHL5 KLHL6 KLHL6-AS1 KLHL7
KLHL8 KLHL9 KLK1 KLK10 KLK14 KLK15 KLK2 KLK3 KLK4 KLK6 KLK8 KLKP1 KLLN KLRD1 KLRG1 KLRG2 KLRK1 KMO KMT2A KMT2B KMT2C KMT2D KMT2E KMT5A KMT5B
KMT5C KNCN KNDC1 KNL1 KNOP1 KNSTRN KNTC1 KPLCE KPNA1 KPNA2 KPNA2P1 KPNA3 KPNA4 KPNA5 KPNA6 KPNA7 KPNB1 KPNB1-DT KPTN KRABD1 KRABD2 KRABD3 KRABD4 KRABD5 KRAS
KRCC1 KREMEN1 KREMEN2 KRI1 KRIT1 KRR1 KRT1 KRT10 KRT10-AS1 KRT13 KRT14 KRT15 KRT16 KRT16P6 KRT17 KRT18 KRT18P12 KRT18P21 KRT18P22 KRT18P25 KRT18P26 KRT18P3 KRT18P31 KRT18P32 KRT18P4
KRT18P53 KRT18P56 KRT18P57 KRT18P62 KRT18P65 KRT19 KRT19P3 KRT2 KRT222 KRT23 KRT33B KRT4 KRT5 KRT6B KRT7 KRT7-AS KRT73 KRT73-AS1 KRT76 KRT78 KRT79 KRT8 KRT80 KRT81 KRT83
KRT86 KRT8P12 KRT8P15 KRT8P22 KRT8P28 KRT8P41 KRTAP10-2 KRTAP12-2 KRTAP12-5P KRTAP2-3 KRTAP2-4 KRTAP24-1 KRTAP3-1 KRTAP3-2 KRTAP4-6 KRTAP4-8 KRTAP5-14P KRTAP5-5 KRTAP5-7 KRTAP5-9 KRTAP5-AS1 KRTAP6-1 KRTCAP2 KRTCAP3 KRTDAP
KSR1 KSR2 KTI12 KTN1 KTN1-AS1 KXD1 KY KYAT1 KYAT3 L1CAM L2HGDH L34079.2 L34079.3 L3HYPDH L3MBTL1 L3MBTL2 L3MBTL3 L3MBTL4 LACC1 LACTB LACTB2 LACTB2-AS1 LAD1 LAGE3 LAIR1
LAMA1 LAMA2 LAMA3 LAMA4 LAMA5 LAMA5-AS1 LAMB1 LAMB2 LAMB3 LAMB4 LAMC1 LAMC2 LAMC3 LAMP1 LAMP2 LAMP3 LAMTOR1 LAMTOR2 LAMTOR3 LAMTOR4 LAMTOR5 LAMTOR5-AS1 LANCL1 LANCL2 LANCL3
LAP3 LAP3P1 LAPTM4A LAPTM4B LAPTM5 LARGE1 LARGE1-AS1 LARGE2 LARP1 LARP1B LARP4 LARP4B LARP4B-DT LARP6 LARP7 LARS1 LARS2 LAS1L LASP1 LAT LAT2 LATS1 LATS2 LAX1 LAYN
LBH LBHD1 LBP LBR LBX1-AS1 LBX2 LBX2-AS1 LCA5 LCA5L LCDR LCE1D LCE2A LCE3A LCEP1 LCIIAR LCLAT1 LCMT1 LCMT1-AS1 LCMT1-AS2 LCMT2 LCN10 LCN15 LCN2 LCNL1 LCOR
LCORL LCP1 LCP2 LCTL LDAF1 LDAH LDB1 LDB2 LDC1P LDHA LDHB LDHD LDLR LDLRAD3 LDLRAD4 LDLRAP1 LDOC1 LEF1 LEF1-AS1 LEFTY1 LEFTY2 LEKR1 LEMD1 LEMD2 LEMD3
LENG1 LENG8 LENG8-AS1 LENG9 LEO1 LEP LEPR LEPROT LEPROTL1 LERFS LETM1 LETM2 LETMD1 LETR1 LFNG LGALS1 LGALS3 LGALS3BP LGALS4 LGALS7 LGALS8 LGALS8-AS1 LGALSL LGI2 LGI3
LGI4 LGMN LGR4 LGR4-AS1 LGR5 LGR6 LHB LHFPL1 LHFPL2 LHFPL3 LHFPL4 LHFPL5 LHFPL6 LHPP LHX1 LHX1-DT LHX2 LHX3 LHX4 LHX5 LHX6 LHX9 LIAS LIAT1 LIF-AS1
LIF-AS2 LIFR LIFR-AS1 LIG1 LIG3 LIG4 LILRA1 LILRA2 LIMA1 LIMCH1 LIMD1 LIMD2 LIME1 LIMK1 LIMK2 LIMS1 LIMS2 LIN28B LIN28B-AS1 LIN37 LIN52 LIN54 LIN7B LIN7C LIN9
LINC-PINT LINC00051 LINC00052 LINC00102 LINC00158 LINC00160 LINC00173 LINC00184 LINC00200 LINC00210 LINC00216 LINC00229 LINC00237 LINC00240 LINC00254 LINC00261 LINC00269 LINC00303 LINC00316 LINC00323 LINC00327 LINC00330 LINC00336 LINC00339 LINC00343
LINC00355 LINC00365 LINC00376 LINC00397 LINC00426 LINC00454 LINC00460 LINC00466 LINC00467 LINC00469 LINC00471 LINC00472 LINC00473 LINC00484 LINC00485 LINC00486 LINC00488 LINC00501 LINC00504 LINC00506 LINC00507 LINC00513 LINC00517 LINC00520 LINC00523
LINC00533 LINC00536 LINC00540 LINC00543 LINC00547 LINC00558 LINC00561 LINC00567 LINC00570 LINC00574 LINC00601 LINC00602 LINC00605 LINC00607 LINC00612 LINC00613 LINC00620 LINC00629 LINC00632 LINC00642 LINC00648 LINC00652 LINC00656 LINC00662 LINC00664
LINC00665 LINC00667 LINC00668 LINC00670 LINC00671 LINC00680 LINC00682 LINC00685 LINC00687 LINC00689 LINC00692 LINC00703 LINC00706 LINC00707 LINC00710 LINC00839 LINC00847 LINC00853 LINC00856 LINC00857 LINC00861 LINC00863 LINC00867 LINC00868 LINC00869
LINC00877 LINC00879 LINC00881 LINC00885 LINC00886 LINC00896 LINC00898 LINC00901 LINC00908 LINC00910 LINC00917 LINC00921 LINC00933 LINC00937 LINC00939 LINC00940 LINC00941 LINC00957 LINC00958 LINC00960 LINC00967 LINC00973 LINC00989 LINC00996 LINC01003
LINC01011 LINC01012 LINC01013 LINC01016 LINC01020 LINC01029 LINC01056 LINC01082 LINC01089 LINC01090 LINC01093 LINC01097 LINC01098 LINC01104 LINC01108 LINC01115 LINC01116 LINC01117 LINC01124 LINC01126 LINC01128 LINC01132 LINC01134 LINC01139 LINC01140
LINC01143 LINC01144 LINC01145 LINC01149 LINC01152 LINC01159 LINC01162 LINC01164 LINC01168 LINC01169 LINC01179 LINC01192 LINC01194 LINC01205 LINC01206 LINC01210 LINC01224 LINC01227 LINC01229 LINC01231 LINC01234 LINC01235 LINC01252 LINC01255 LINC01257
LINC01258 LINC01260 LINC01266 LINC01270 LINC01271 LINC01273 LINC01275 LINC01278 LINC01280 LINC01285 LINC01287 LINC01291 LINC01293 LINC01299 LINC01300 LINC01315 LINC01322 LINC01336 LINC01339 LINC01342 LINC01347 LINC01348 LINC01353 LINC01354 LINC01359
LINC01364 LINC01366 LINC01376 LINC01391 LINC01392 LINC01399 LINC01402 LINC01404 LINC01409 LINC01410 LINC01411 LINC01414 LINC01426 LINC01427 LINC01431 LINC01433 LINC01436 LINC01446 LINC01447 LINC01460 LINC01465 LINC01470 LINC01482 LINC01484 LINC01485
LINC01502 LINC01503 LINC01504 LINC01506 LINC01508 LINC01511 LINC01513 LINC01516 LINC01518 LINC01519 LINC01520 LINC01524 LINC01527 LINC01531 LINC01535 LINC01547 LINC01550 LINC01551 LINC01555 LINC01558 LINC01567 LINC01569 LINC01572 LINC01585 LINC01586
LINC01589 LINC01592 LINC01600 LINC01603 LINC01605 LINC01607 LINC01614 LINC01619 LINC01623 LINC01625 LINC01629 LINC01635 LINC01639 LINC01641 LINC01664 LINC01667 LINC01673 LINC01679 LINC01686 LINC01700 LINC01703 LINC01704 LINC01730 LINC01742 LINC01745
LINC01748 LINC01750 LINC01756 LINC01762 LINC01767 LINC01770 LINC01775 LINC01776 LINC01777 LINC01778 LINC01779 LINC01781 LINC01802 LINC01806 LINC01812 LINC01816 LINC01829 LINC01833 LINC01840 LINC01843 LINC01844 LINC01849 LINC01852 LINC01864 LINC01870
LINC01874 LINC01875 LINC01876 LINC01895 LINC01902 LINC01910 LINC01911 LINC01915 LINC01944 LINC01954 LINC01960 LINC01962 LINC01963 LINC01964 LINC01968 LINC01970 LINC01972 LINC01973 LINC01978 LINC01987 LINC01990 LINC02002 LINC02010 LINC02015 LINC02018
LINC02024 LINC02026 LINC02028 LINC02029 LINC02043 LINC02050 LINC02052 LINC02055 LINC02056 LINC02057 LINC02059 LINC02075 LINC02090 LINC02093 LINC02102 LINC02104 LINC02105 LINC02115 LINC02125 LINC02128 LINC02130 LINC02159 LINC02166 LINC02168 LINC02174
LINC02175 LINC02181 LINC02199 LINC02202 LINC02210 LINC02210-CRHR1 LINC02213 LINC02226 LINC02236 LINC02248 LINC02256 LINC02257 LINC02259 LINC02265 LINC02268 LINC02273 LINC02274 LINC02280 LINC02281 LINC02282 LINC02288 LINC02289 LINC02293 LINC02310 LINC02317
LINC02321 LINC02323 LINC02324 LINC02325 LINC02343 LINC02347 LINC02348 LINC02352 LINC02356 LINC02357 LINC02361 LINC02366 LINC02367 LINC02371 LINC02372 LINC02377 LINC02379 LINC02408 LINC02410 LINC02418 LINC02420 LINC02432 LINC02443 LINC02444 LINC02449
LINC02453 LINC02458 LINC02475 LINC02482 LINC02493 LINC02518 LINC02522 LINC02532 LINC02539 LINC02541 LINC02547 LINC02548 LINC02550 LINC02559 LINC02569 LINC02572 LINC02577 LINC02579 LINC02583 LINC02593 LINC02603 LINC02608 LINC02609 LINC02611 LINC02614
LINC02615 LINC02617 LINC02620 LINC02633 LINC02642 LINC02643 LINC02652 LINC02667 LINC02674 LINC02682 LINC02684 LINC02693 LINC02709 LINC02716 LINC02722 LINC02724 LINC02731 LINC02733 LINC02739 LINC02746 LINC02747 LINC02749 LINC02753 LINC02761 LINC02762
LINC02764 LINC02766 LINC02774 LINC02777 LINC02791 LINC02798 LINC02809 LINC02824 LINC02831 LINC02837 LINC02843 LINC02845 LINC02846 LINC02848 LINC02851 LINC02853 LINC02863 LINC02864 LINC02868 LINC02870 LINC02872 LINC02875 LINC02889 LINC02897 LINC02899
LINC02901 LINC02907 LINC02908 LINC02912 LINC02944 LINC02950 LINC02955 LINC02958 LINC02963 LINC02965 LINC02980 LINC02981 LINC02983 LINC02985 LINC02987 LINC02997 LINC03008 LINC03009 LINC03011 LINC03012 LINC03013 LINC03014 LINC03015 LINC03016 LINC03021
LINC03033 LINC03034 LINC03040 LINC03048 LINC03051 LINC03052 LINC03057 LINC03062 LINC03064 LINC03065 LINC03100 LINC03109 LINC03125 LINC03126 LINC03133 LINC03143 LINC03146 LINC03235 LINGO1 LINGO1-AS2 LINS1 LIPA LIPE LIPG LIPH
LIPT1 LIPT2 LIPT2-AS1 LITAF LITAFD LITATS1 LIX1 LIX1L LIX1L-AS1 LKAAEAR1 LL0XNC01-250H12.3 LLGL1 LLGL2 LLPH LLPH-DT LMAN1 LMAN1L LMAN2 LMAN2L LMBR1 LMBR1L LMBRD1 LMBRD2 LMCD1 LMF1
LMF2 LMLN LMNA LMNB1 LMNB1-DT LMNB2 LMNTD1 LMNTD2 LMO1 LMO2 LMO3 LMO4 LMO7 LMO7-AS1 LMOD1 LMTK1 LMTK2 LMTK3 LMX1A LMX1B LMX1B-DT LNC-LBCS LNCATV LNCMB1 LNCMB2
LNCOC1 LNCTAM34A LNP1 LNPEP LNPK LNX1 LNX1-AS2 LNX2 LOC100128059 LOC100128093 LOC100129434 LOC100129554 LOC100129589 LOC100129844 LOC100129847 LOC100129947 LOC100130548 LOC100130612 LOC100130801 LOC100131041 LOC100131080 LOC100131496 LOC100133225 LOC100271832 LOC100286997
LOC100287290 LOC100287808 LOC100288073 LOC100288590 LOC100288637 LOC100288853 LOC100289230 LOC100310782 LOC100418888 LOC100419016 LOC100419318 LOC100419685 LOC100419700 LOC100419859 LOC100419928 LOC100420053 LOC100420066 LOC100420083 LOC100420119 LOC100420186 LOC100420247 LOC100420385 LOC100420386 LOC100420423 LOC100420514
LOC100420845 LOC100421116 LOC100421202 LOC100421259 LOC100421402 LOC100421622 LOC100421658 LOC100421782 LOC100421868 LOC100422053 LOC100422225 LOC100422300 LOC100422317 LOC100422398 LOC100422399 LOC100422453 LOC100422497 LOC100422519 LOC100422528 LOC100422614 LOC100422622 LOC100505774 LOC100505942 LOC100506235 LOC100506274
LOC100507053 LOC100507250 LOC100507336 LOC100507384 LOC100533629 LOC100533653 LOC100533997 LOC100652758 LOC100887072 LOC100996437 LOC100996660 LOC101059974 LOC101926907 LOC101927018 LOC101927143 LOC101927164 LOC101927259 LOC101927344 LOC101927375 LOC101927377 LOC101927413 LOC101927468 LOC101927495 LOC101927511 LOC101927557
LOC101927572 LOC101927588 LOC101927608 LOC101927609 LOC101927661 LOC101927687 LOC101927702 LOC101927708 LOC101927793 LOC101927822 LOC101927839 LOC101927845 LOC101927896 LOC101927993 LOC101928053 LOC101928093 LOC101928295 LOC101928389 LOC101928401 LOC101928450 LOC101928682 LOC101928796 LOC101928893 LOC101928924 LOC101928965
LOC101928994 LOC101929269 LOC101929270 LOC101929297 LOC101929372 LOC101929408 LOC101929470 LOC101929488 LOC101929494 LOC101929536 LOC101929538 LOC101929566 LOC101929609 LOC101929698 LOC101930100 LOC101930276 LOC102546299 LOC102723305 LOC102723324 LOC102723536 LOC102723701 LOC102723834 LOC102723878 LOC102723971 LOC102724023
